Organism: Homo sapiens
Source: Harmonizome dataset Pathway Commons Protein-Protein Interactions
Set type: interacting protein
Association: protein-protein associations from low-throughput or high-throughput protein-protein interaction data
Measurement: association by data aggregation

Genes (2):
ELAVL1, ESR1

Gene set: BLCAP
bladder cancer associated protein. This gene encodes a tumor suppressor protein that reduces cell growth by stimulating apoptosis. The first intron of this gene contains the neuronatin gene, which is imprinted and only expressed from the paternal allele. This gene is imprinted in brain where it is differentially expressed from different promoters. Transcription from the upstream promoter occurs preferentially on the maternal allele, and transcripts are preferentially expressed from the downstream promoter on the paternal allele. Alternative promoters and alternative splicing result in multiple transcript variants that encode the same protein.[provided by RefSeq, Nov 2009] (NCBI Entrez Gene Database, 10904)
Link: http://www.ncbi.nlm.nih.gov/gene/10904
